allantoinase activity
Saccharomyces cerevisiae S288C, Gene Ontology annotations

Catalysis of the reaction: allantoin + H2O = allantoate.

Identifier: GO:0004038
Parent terms: is a hydrolase activity, acting on carbon-nitrogen (but not peptide) bonds, in cyclic amides
Aspect: molecular function
Evidence codes: IBA biological aspect of ancestor; IEA electronic annotation; IMP mutant phenotype; RCA reviewed computational analysis

Genes annotated directly (1):
- DAL1 (allantoinase): enables, IMP PMID:1803816; IMP PMID:4604238; IEA; IBA; 1 more
